Organism: Homo sapiens
Source: GeneSigDB
Tissue: Lymphoma
Study organism: Human
Platform: Incyte Genomics
Source paper: PMID 11884566, Table51

Genes (41):
ACKR3 ADAMTS9 ANGPT2 ANKRD1 APOD ARHGDIB ATP2B3 BRAP CCN1 CCN2 CTNNB1 CXCL12 EDN1 EIF2AK2 F2R FILIP1L FN1 GBP1 HTN3 IFI44 IFI6 IFIT1 IFITM3 IGFBP5 ITGA4
LGALS9 LY6E MGP MMP2 MX1 MX2 OAS2 PCSK6 SERPINE1 SOCS3 SP110 STATH TCIM TGFB3 THBS1 TUBGCP2

Signature: Lymphoma_Poole02_47genes
TABLE 5. Most upregulated and downregulated genes on the Incyte +TPA array after KSHV infectiona a See Table 4  footnote a  except +  indicates also found within the top 40 genes regulated in the same direction on the  -TPA Incyte array.  -TPA version standard deviations are in parentheses.
